focal segmental glomerulosclerosis 5
Homo sapiens, GenCC gene-disease validity submissions

Identifier: MONDO:0013191

Genes (1):
- INF2 (inverted formin 2): strong (autosomal dominant, Labcorp Genetics (formerly Invitae)) PMID:20023659 PMID:21258034; strong (autosomal dominant, PanelApp Australia) PMID:20023659 PMID:22187985
